Organism: Homo sapiens
Source: Harmonizome dataset DisGeNET Gene-Phenotype Associations
Set type: phenotype
Association: gene-phenotype associations curated from genetic association studies
Measurement: genetic association by data aggregation from genome-wide association and other genetic association studies

Genes (11):
- ACE (angiotensin I converting enzyme)
- CXCL8 (C-X-C motif chemokine ligand 8)
- CYP3A5 (cytochrome P450 family 3 subfamily A member 5)
- IL10 (interleukin 10)
- IL5 (interleukin 5)
- P2RX3 (purinergic receptor P2X 3)
- SERPINA1 (serpin family A member 1)
- TACR2 (tachykinin receptor 2)
- TRPA1 (transient receptor potential cation channel subfamily A member 1)
- TRPV1 (transient receptor potential cation channel subfamily V member 1)
- TRPV4 (transient receptor potential cation channel subfamily V member 4)

Gene list: Chronic Cough
Link: https://www.disgenet.org/browser/0/1/0/C0010201
